Jensen TISSUES
Organism: Homo sapiens
Source: Enrichr
Each entry lists genes or proteins expressed in a tissue or cell type.

## Perirhinal_cortex
Genes: DOP1B, TMEM245, PPRC1, CA4, NAA10, CPSF4

## Peritoneal_macrophage
Genes: CD86, CD40, TIMD4, MST1, PON2, TLR9, C3W5P5, TMEM106A

## Peritubular_cell
Genes: AR, TF, ABCB8, RBP1, SHBG

## Peritubular_contractile_cell
Genes: AR, DHH, MB, SPATS1, MAGEB4, CTNNA3

## Pharate_pupa
Genes: SFTPB, REG1A, AANAT, KAT2B, TMEM115, KAT2A, RBP4

## Pharyngeal_cavity
Genes: DLX1, DLX4, ST7, LTBP3, TRPM5, C10orf90

## Pharyngeal_epithelium
Genes: GCM2, FGF8, HSA-MIR-363-3P, PAX9, GRPEL1, CROCC, RSPH1

## Pharyngeal_gland
Genes: SV2A, KLHL2, HOXA3, FBLN1, 28S, FOXN1, PGM1

## Phloem_parenchyma_cell
Genes: PANX3, CTTNBP2, PPCS, TAC4, CPM

## Pinealocyte
Genes: CBLIF, CHIA, BHLHA15, PGC, HNRNPR, MUC6, PCDHA7

## Placental_membrane
Genes: FCGRT, TCN2, IGF1, IGF2, INS, ABCG2

## Plant_candle
Genes: PSMB8, POMP, PSMA3, KIAA0753, ADGRE2, STING1, DNASE1L3

## Plant_crown
Genes: FGF7, MBNL1, TBATA, VKORC1, CEP70, RNASE13

## Plant_scale
Genes: C1GALT1C1, GLRX5, SYCN, P4HTM, ZNF521, HOPX, SNORA54

## Plant_vessel
Genes: PANX2, PANX3, MUSTN1, C1orf116, DKKL1, SLC20A1, UAP1

## Pleomorphic_adenoma_cell
Genes: PLAG1, CRTC1, MAML2, ERBB2, YIPF5, MFSD1, HMGA2, NSD3

## Pleopod
Genes: GDF11, SELENOM, MRPL58, IFRD1, ALPP, RACGAP1, GLS, SRSF10

## Pleural_ganglion
Genes: PTMA, LYPLA1, CPEB1, KCNK12, KCNK13, CLSTN2, AKAP4, PPP1CA

## Porcine_aortic_endothelial_cell
Genes: EDN1, FLT1, NOS3, KDR, SELE, CD46

## Posterior_cingulate_cortex
Genes: TNN, RWDD2A, HSA-MIR-570-3P, PSMB2, ADAT1

## Posterior_pharynx
Genes: MAGEH1, COPA, NEU2, HUS1, MRPL49, NLK, EDAR

## Posterior_silk_gland
Genes: MALL, CCT4, MAN1B1, CYREN, POLL, EXOC1

## Ppes
Genes: SEPTIN9, SHOX2, DENND2B, DARS1, EXOSC10, PES1, CCN6

## Primary_cell_line
Genes: NR5A1, FGGY, CYP11A1, STAR, FSHR, SIRAL2, FOXL2, IL13RA2

## Primitive_neuroectodermal_tumor_cell_line
Genes: HSA-MIR-33B-5P, HSA-MIR-548D-3P, HSA-MIR-512-5P, LRATD2, MED29

## Procambium
Genes: MAP2K4, NALF2, ABI3, PI16, RNASE13, CHURC1, FASTKD4, HMX2

## Promyelocyte
Genes: HAX1, G6PC3, EIF1AD, MIMT1, HSA-MIR-941, CTSG, PRAM1

## Promyelocytic_leukemia_cell_line
Genes: XAB2, SERPINB2, TENT4A, MYC, OVCA2

## Prostasome
Genes: CHGB, MME, ANPEP, CYP4F12, SDCBP

## Prostate_gland_intraepithelial_neoplasia_cell_line
Genes: OR51E2, DYNLL1, SLC43A1, ABCA5, NKX3-1, SNRPB, ASIC1

## Prostomium
Genes: ALPP, MT-CO1, ZIC1, RBMS1, HOXA7

## Protoxylem
Genes: CYTH3, EIF5A, AOC3, LARS1, DNAJC22, GUSB, LSM4, XPR1

## Pulvinar
Genes: SNORD28, SDHAF1, SYCN, PIM1, SNORD41

## Pulvinus
Genes: GRHPR, FH, HTATIP2, SPOCK1, ACOT13, HPR

## Pupal_wing
Genes: VANGL2, RAB23, GNAO1, BMPER, CIMAP2, PCSK9, RAB5A

## Pyloric_region
Genes: SRPX2, SST, GCG, CCK, GAST, MLN, RHBDL1

## Pyloric_stomach
Genes: INTS12, CDX4, BEX2, INTS8, CLDN18, GAST, RCBTB2

## RAMOS_cell
Genes: PTPN18, AICDA, BCL2L1, DNASE2, CD40LG, PIGY

## RBL-1_cell
Genes: LIN37, TRIM71, RIOK3, E2F5, LIN52, E2F6, TELO2, LIN54

## RBL-2H3_cell
Genes: OGA, LYN, SYK, C3AR1, FCER1G, KLRG1

